# ArcA-2

Organism: Escherichia coli K-12
Source: iModulonDB, PRECISE 278
Method: independent component analysis of RNA-seq profiles; genes with weights of opposite sign move in opposite directions

Genes (25):
- ompW (outer membrane protein W): weight -0.186
- hycA (regulator of the transcriptional regulator FhlA): weight +0.143
- yghW (DUF2623 domain-containing protein YghW): weight +0.134
- hyaB (hydrogenase 1 large subunit): weight +0.128
- hyaE (putative HyaA chaperone): weight +0.126
- grcA (stress-induced alternate pyruvate formate-lyase subunit): weight -0.123
- hyaF (protein HyaF): weight +0.117
- hyaC (hydrogenase 1 cytochrome b subunit): weight +0.113
- hyaD (putative hydrogenase 1 maturation protease HyaD): weight +0.112
- hyaA (hydrogenase 1 small subunit): weight +0.110
- ndh (NADH:quinone oxidoreductase II): weight -0.103
- nrfB (periplasmic nitrite reductase penta-heme c-type cytochrome): weight +0.102
- cyoA (cytochrome bo3 subunit 2): weight -0.101
- caiF (DNA-binding transcriptional activator CaiF): weight +0.100
- cyoB (cytochrome bo3 subunit 1): weight -0.098
- hycF (hydrogenase 3): weight +0.091
- cydA (cytochrome bd-I subunit 1): weight -0.088
- appC (cytochrome bd-II subunit 1): weight +0.086
- cyoD (cytochrome bo3 subunit 4): weight -0.085
- cyoC (cytochrome bo3 subunit 3): weight -0.084
- appB (cytochrome bd-II subunit 2): weight +0.084
- cydB (cytochrome bd-I subunit 2): weight -0.083
- modA (molybdate ABC transporter periplasmic binding protein): weight +0.083
- nrfA (cytochrome c552 nitrite reductase): weight +0.083
- nrfD (putative menaquinol-cytochrome c reductase subunit NrfD): weight +0.082

Regulator: ArcA
Function: Electron Transport Chain
Category: Energy Metabolism
